Choroideremia
Xenopus laevis, Alliance of Genome Resources disease annotations

An X chromosome-linked abnormality characterized by atrophy of the choroid and degeneration of the retinal pigment epithelium causing night blindness.

Identifier: DOID:9821
Synonyms: CHM; choroideremias; progressive choroidal atrophy; progressive tapetochoroidal dystrophies; progressive tapetochoroidal dystrophy; TCD
Parent terms: is a X-linked monogenic disease; is a choroid disease; is a retinal degeneration; is a Hereditary Eye Diseases
Evidence codes: IEA electronic annotation

Associated genes (2):
- chm.S (choroideremia (Rab escort protein 1) S homeolog): implicated via orthology, IEA based on CHM (Hsa)
- chm.L (choroideremia (Rab escort protein 1) L homeolog): implicated via orthology, IEA based on CHM (Hsa)
